# Complement component 8 deficiency type 2

Organism: Homo sapiens
Source: Enrichr library Rare Diseases AutoRIF ARCHS4 Predictions
Set type: genes associated with a disease
Resource: https://amp.pharm.mssm.edu/geneshot/

Genes (200):
ACSM2A, MTND4P20, MBL2, C4A, AGXT, ACOT12, PON1, ASGR1, HPX, SLC22A1, MLXIPL, PLGLB2, GJB1, LRG1, GBP7, HAO2, C1S, CFB, ABCG5, GYS2, ADH1A, TMPRSS6, GLYATL1, CES1, SERPINC1,
APOC4-APOC2, ABCG8, HPN, BHMT, CFHR1, PRODH2, ANGPTL3, C6, CYP2A6, C3, KLKB1, AMBP, FMO3, C3P1, FMO5, UGT1A1, C4BPA, ITIH2, SLC38A3, GC, CFHR5, CFHR4, HRG, GLYCTK, TFR2,
PLG, APOA5, CPB2, C2, F11, SERPINA7, CYP2C19, ABCB4, F12, GCKR, CYP4A11, MST1, BAAT, ITIH3, SERPINA5, RGN, CP, AOX1, ADH6, APOC3, IGFALS, FGG, ARG1, CYP2E1, C9,
SERPINA11, APCS, SAA4, SLC13A5, INHBC, PAH, ADH4, FGB, BHMT2, SLC22A10, F13B, HAO1, ALB, ITIH1, AADAC, F5, SERPIND1, RP5-966M1.6, EHHADH, F2, CYP2D6, APOH, SERPINA3, CFI, ABCC6,
NR1I2, SERPINA4, MAT1A, ANG, SARDH, CYP4A22, UGT1A4, SLCO1B3, AGT, FCN2, PGLYRP2, CYP2B6, TDO2, CYP4F2, PIPOX, OIT3, FGL1, CYP2C9, MST1P2, GLYAT, OTC, CPN1, AGXT2, CFH, LPA,
FGA, G6PC1, PROC, TAT, ALDH4A1, HGFAC, ACSM2B, UROC1, SLC27A2, SERPINA10, HGD, HSD17B6, HP, C4B_2, RP4-608O15.3, ACOX2, NR1H4, FTCD, ADH1B, AMDHD1, F7, CFHR2, APOC1, DMGDH, AFM,
VTN, SLCO1B1, ITIH4, ASGR2, HPR, UGT2B4, C8A, HPD, C5, SERPING1, ORM1, CYP2C8, A1BG, UGT1A3, APOC2, SDS, PCK1, A1CF, RP11-35N6.6, SLC2A2, SERPINA1, SLC10A1, DPYS, FCN3, MASP2,
UGT2B10, KNG1, HYAL1, SULT2A1, SLC17A2, APOF, ACSM5, SLC25A47, ADH1C, ORM2, UGT2B7, GNMT, CFHR3, F9, AKR1C4, SLC22A7, ABCB11, SERPINF2, SEC16B, C8B, CYP8B1, C4B, NAT2, EPHX1, TF
